Organism: Homo sapiens
Source: Enrichr library Rummagene signatures
Set type: gene sets mined from supplementary tables of open-access papers
Resource: https://rummagene.com/

Labelled down (90):
RERE, RUBCNL, P2RX5, POU2AF1, IFIT2, PLPP5, ADAM28, RALGPS2, FCMR, TNFRSF13C, CASS4, NIBAN3, HVCN1, TCL1A, BLNK, HLA-DOA, TIGD3, BANK1, IQCN, HLA-DOB, OSBPL10, TRAF4, KCNG1, CR2, STAP1,
LGALS9C, PNOC, HIP1R, CD72, SSPN, SIGLEC1, PCDH9, MX2, FANCA, CXCR5, MS4A1, IFIT1B, TREML4, CD40, IFIT1, CD38, FCRL3, IFI44L, SYNPO, LAMA5, MZB1, MX1, LARGE2, VPREB3, BLK,
IFIT3, COBLL1, CD79A, PILRB, BCL7A, TRANK1, FCRL5, SIGLECL1, CD22, TNFRSF13B, FCER2, FAAH, EPHB1, BCL11A, PAX5, JCHAIN, FCRL2, CD79B, DHRS9, TSPAN13, CD19, IGLL5, LGALS9, LGALS9B, CNTNAP2,
BATF2, CCR6, GNG7, COL5A3, OASL, FCRL1, OAS3, IGLL1, FCRLA, COL4A3, ZCCHC2, ASPRV1, SIGLEC24P, LCN10, AFF3

Set: PMC9153011-advancesADV2021005360-suppl1.xlsx-FANC-FDR 0 05 DOWN N 165
Study: PMC9153011
